breast ductal carcinoma
Homo sapiens, Alliance of Genome Resources disease annotations

A breast carcinoma that derives from the lining of milk ducts.

Identifier: DOID:3007
Synonyms: BREAST DUCTAL ADENOCARCINOMA; ductal breast carcinoma; duct carcinoma
Parent terms: is a breast carcinoma; is a Ductal Carcinoma
Child terms with annotated genes: invasive ductal carcinoma (53)
Evidence codes: IDA direct assay; IEP expression pattern; IMP mutant phenotype

Associated genes (10):
- BCAR1 (BCAR1 scaffold protein, Cas family member): implicated, IDA PMID:11605729
- BSG (basigin (Ok blood group)): marker, IEP PMID:9154157
- CD44 (CD44 molecule (IN blood group)): implicated, IDA PMID:16425351
- EBAG9 (estrogen receptor binding site associated antigen 9): marker, IEP PMID:12054692
- PLK4 (polo like kinase 4): marker, IEP PMID:26439168
- RICTOR (RPTOR independent companion of MTOR complex 2): marker, IEP PMID:20978191 | implicated, IMP PMID:20978191
- SLCO1B3 (solute carrier organic anion transporter family member 1B3): marker, IEP PMID:17760952
- TNFRSF10A (TNF receptor superfamily member 10a): marker, IEP PMID:17011986
- TP73 (tumor protein p73): marker, IEP PMID:17011986
- XIAP (X-linked inhibitor of apoptosis): marker, IEP PMID:17350670

Further genes annotated to more specific terms (51):
ABCB1, ADAM28, ADGRB1, AGER, AKT1, ANXA1, ANXA2, AR, AREG, ARPC2, AURKA, BRMS1, CCL5, CCND3, CDKN2A, CLU, CRKL, CSNK1E, DLG1, EZH2, FGD1, FHIT, FOXC1, HIF1A, HOXB7,
HSD17B1, IL13, IL18, INHA, JUP, KISS1, KIT, MAP2K4, MET, MIER3, MMP13, NCOA4, NEFL, NTRK3, PCNA, PRKCI, RAD50, RUNX3, SOCS1, SOCS2, SOCS3, TMBIM6, UBR5, VEGFC, WIF1,
XRCC1
